# Hypothermia, natural

Organism: Homo sapiens
Source: Enrichr library DisGeNET
Set type: genes associated with a disease
Resource: https://www.disgenet.org

Genes (18):
DGUOK, IL12B, ATP7A, LHB, TRH, TSHB, CNR1, GNRH1, TSPYL1, TNF, GCG, IL6, ACADSB, PAX8, SOD1, NOS2, CHRNB2, IL12A
